Organism: Danio rerio
Source: Alliance of Genome Resources disease annotations
Evidence codes: IEA electronic annotation

Associated genes (27):
- muc2.1 (mucin 2.1): marker via orthology, IEA based on MUC2 (Hsa)
- rad21a (RAD21 cohesin complex component a): implicated via orthology, IEA based on RAD21 (Hsa)
- bmp4 (bone morphogenetic protein 4): marker via orthology, IEA based on BMP4 (Hsa), Bmp4 (Rno)
- mki67 (marker of proliferation Ki-67): marker via orthology, IEA based on MKI67 (Hsa)
- ptges (prostaglandin E synthase): marker via orthology, IEA based on Ptges (Rno)
- rad21b (RAD21 cohesin complex component b): implicated via orthology, IEA based on RAD21 (Hsa)
- foxp1b (forkhead box P1b): implicated via orthology, IEA based on FOXP1 (Hsa)
- gpx7 (glutathione peroxidase 7): implicated via orthology, IEA based on GPX7 (Hsa)
- gata6 (GATA binding protein 6): marker via orthology, IEA based on GATA6 (Hsa)
- vdra (vitamin D receptor a): implicated via orthology, IEA based on VDR (Hsa)
- b3gat2 (beta-1,3-glucuronyltransferase 2 (glucuronosyltransferase S)): implicated via orthology, IEA based on B3GAT2 (Hsa)
- ascc1 (activating signal cointegrator 1 complex subunit 1): implicated via orthology, IEA based on ASCC1 (Hsa)
- mir223 (microRNA 223): marker via orthology, IEA based on MIR223 (Hsa)
- becn1 (beclin 1, autophagy related): marker via orthology, IEA based on Becn1 (Rno); IEA based on BECN1 (Hsa)
- gpx3 (glutathione peroxidase 3): implicated via orthology, IEA based on GPX3 (Hsa)
- mmp30 (matrix metallopeptidase 30): implicated via orthology, IEA based on MMP12 (Hsa)
- vdrb (vitamin D receptor b): implicated via orthology, IEA based on VDR (Hsa)
- cthrc1b (collagen triple helix repeat containing 1b): implicated via orthology, IEA based on CTHRC1 (Hsa)
- cthrc1a (collagen triple helix repeat containing 1a): implicated via orthology, IEA based on CTHRC1 (Hsa)
- ptgs2b (prostaglandin-endoperoxide synthase 2b): implicated via orthology, IEA based on Ptgs2 (Rno) | marker via orthology, IEA based on PTGS2 (Hsa)
- cdx1b (caudal type homeobox 1 b): marker via orthology, IEA based on CDX2 (Hsa)
- cdkn1a (cyclin dependent kinase inhibitor 1A): marker via orthology, IEA based on CDKN1A (Hsa)
- fas (Fas cell surface death receptor): marker via orthology, IEA based on FAS (Hsa)
- igfbp3 (insulin like growth factor binding protein 3): marker via orthology, IEA based on IGFBP3 (Hsa)
- foxp1a (forkhead box P1a): implicated via orthology, IEA based on FOXP1 (Hsa)
- vsig10l (V-set and immunoglobulin domain containing 10 like): implicated via orthology, IEA based on Vsig10l (Mmu)
- ptgs2a (prostaglandin-endoperoxide synthase 2a): marker via orthology, IEA based on PTGS2 (Hsa) | implicated via orthology, IEA based on Ptgs2 (Rno)

Disease: Barrett's esophagus
An esophageal disease characterized by a change of normal esophageal squamous epithelium to a columnar and intestinal-type epithelium.
Identifier: DOID:9206
Synonyms: Barrett's esophagus with esophagitis; Barrett's oesophagus; Barrett's Syndrome; Barrett's ulcer of esophagus; Barrett epithelium; Barrett esophagus
Parent terms: is a esophageal disease; is a Digestive System Abnormalities
